GO term: 2-(3-amino-3-carboxypropyl)histidine synthase activity
Species: Xenopus laevis
Database: Gene Ontology annotations
Description: Catalysis of the reaction S-adenosyl-L-methionine + L-histidine-[translation elongation factor 2] = S-methyl-5-thioadenosine + 2-[(3S)-3-amino-3-carboxypropyl]-L-histidine-[translation elongation factor 2].
Identifier: GO:0090560
Parent terms: is a transferase activity, transferring alkyl or aryl (other than methyl) groups
Aspect: molecular function
Evidence codes: IEA electronic annotation; ISS sequence or structural similarity

Genes annotated directly (2):
- dph1.L (diphthamide biosynthesis 1 L homeolog): contributes to, ISS | enables, IEA
- dph2.L (diphthamide biosynthesis 2 L homeolog): contributes to, ISS | enables, IEA
